very long-chain fatty-acyl-CoA catabolic process
Rattus norvegicus, Gene Ontology annotations

The chemical reactions and pathways resulting in the breakdown of very long-chain fatty-acyl-CoAs, any derivative of coenzyme A in which the sulfhydryl group is in a thioester linkage with a very long-chain fatty-acyl group. A very long-chain fatty acid has an aliphatic tail containing more than 22 carbons.

Identifier: GO:0036113
Synonyms: very long-chain fatty-acyl-CoA breakdown; very long-chain fatty-acyl-CoA catabolism; very long-chain fatty-acyl-CoA degradation
Parent terms: is a very long-chain fatty-acyl-CoA metabolic process; is a fatty-acyl-CoA catabolic process
Aspect: biological process
Evidence codes: ISO sequence orthology

Genes annotated directly (1):
- Abcd1 (ATP binding cassette subfamily D member 1): involved in, ISO
